Organism: Aspergillus nidulans FGSC A4
Source: Gene Ontology annotations
Aspect: biological process
Evidence codes: IBA biological aspect of ancestor

Genes annotated directly: involved in, IBA (6):
ANIA_08719, ANIA_04961, ANIA_11344, ANIA_04612, ANIA_00143, ANIA_02686

GO term: protein transport along microtubule to mitotic spindle pole body
The directed movement of a protein along a microtubule to the mitotic spindle pole body, mediated by motor proteins.
Identifier: GO:1990976
Parent terms: is a protein localization to mitotic spindle pole body; is a protein transport along microtubule to spindle pole body
